# T-Cell and NK-Cell Neoplasm

Organism: Homo sapiens
Source: DisGeNET, all sources
Class: Neoplastic Process

Score below 0.1, mostly text-mined (7):
PSMB6, YY1, DLL1, ALK, TNFRSF8, PCNA, TET2

UMLS: C1336554
